# P02775 Salvage pyrimidine ribonucleotides

Organism: Mus musculus
Source: miEAA, miRWalk Pathways mature

microRNAs (2):
mmu-miR-124-3p, mmu-miR-297a-5p
